Organism: Homo sapiens
Source: Harmonizome dataset GO Biological Process Annotations 2023
Set type: biological process
Association: gene-biological process associations from curated gene annotations
Measurement: association by literature curation

Genes (16):
- CARD9 (caspase recruitment domain family member 9)
- CD19 (CD19 molecule)
- CD27 (CD27 molecule)
- CD70 (CD70 molecule)
- CD74 (CD74 molecule)
- CSF2RB (colony stimulating factor 2 receptor subunit beta)
- FCER1G (Fc epsilon receptor Ig)
- FCGR2B (Fc gamma receptor IIb)
- HLA-G (major histocompatibility complex, class I, G)
- IL21R (interleukin 21 receptor)
- IL2RB (interleukin 2 receptor subunit beta)
- IL9R (interleukin 9 receptor)
- MPL (MPL proto-oncogene, thrombopoietin receptor)
- MSH2 (mutS homolog 2)
- SLA2 (Src like adaptor 2)
- TLR8 (toll like receptor 8)

Gene set: B cell mediated immunity
Any process involved with the carrying out of an immune response by a B cell, through, for instance, the production of antibodies or cytokines, or antigen presentation to T cells. (Gene Ontology, GO_0019724)
Link: http://amigo.geneontology.org/amigo/term/GO_0019724
